Organism: Sus scrofa
Source: Gene Ontology annotations
Aspect: biological process
Evidence codes: IEA electronic annotation

Genes annotated directly (1):
- PCBP1 (poly(rC) binding protein 1): involved in, IEA

GO term: viral RNA genome replication
The replication of a viral RNA genome.
Identifier: GO:0039694
Parent terms: is a viral genome replication; is a RNA biosynthetic process
